Organism: Homo sapiens
Source: Enrichr library DisGeNET
Set type: genes associated with a disease
Resource: https://www.disgenet.org

Genes (9):
ALAS2, ASXL1, CDK13, CXCR4, JAK2, MPL, PRSS27, RARS1, SF3B1

Set: Refractory anemia with ring sideroblasts associated with marked thrombocytosis
